Transcription factor: AT2G29660
Species: Arabidopsis thaliana
Database: AGRIS AtRegNet

Confirmed direct targets, PMID 25533953 (1):
- CCR1
